Organism: Sus scrofa
Source: Gene Ontology annotations
Aspect: biological process
Evidence codes: IEA electronic annotation

Genes annotated directly (1):
- ALOX12 (arachidonate 12-lipoxygenase, 12S type): involved in, IEA

GO term: lipoxin B4 biosynthetic process
The chemical reactions and pathways resulting in the formation of lipoxin B4. Lipoxin B4 is a C20 hydroxy fatty acid having (5S)-, (14R)- and (15S)-hydroxy groups as well as (6E)- (8Z)-, (10E)- and (12E)-double bonds.
Identifier: GO:2001306
Synonyms: lipoxin B4 anabolism; lipoxin B4 biosynthesis; lipoxin B4 formation; lipoxin B4 synthesis; LXB4 anabolism; LXB4 biosynthesis
Parent terms: is a unsaturated fatty acid biosynthetic process; is a long-chain fatty acid biosynthetic process; is a lipoxin biosynthetic process; is a lipoxin B4 metabolic process
